Organism: Drosophila melanogaster
Source: FlyEnrichr library GO Biological Process 2018
Set type: genes annotated to a Gene Ontology biological process

Genes (16):
lbl twi C15 sna mam htl pan dl tin abd-A bap slou bin lbe Ubx srp

Gene set: mesodermal cell fate commitment (GO:0001710)
